Organism: Drosophila melanogaster
Source: Gene Ontology annotations
Aspect: biological process
Evidence codes: ISS sequence or structural similarity

Genes annotated directly (1):
- Acbp2 (Acyl-CoA binding protein 2): involved in, ISS PMID:7935415

GO term: intracellular acyl-CoA homeostasis
A homeostatic process involved in the maintenance of a steady state level of acyl-CoA within a cell.
Identifier: GO:0042049
Synonyms: cell acyl-CoA homeostasis; cellular acyl-CoA homeostasis
Parent terms: is a intracellular chemical homeostasis
